Organism: Homo sapiens
Source: Harmonizome dataset CCLE Cell Line Gene Expression Profiles
Set type: cell line
Association: gene-cell line associations by differential expression of gene across cell lines
Measurement: gene expression by microarray

High expression (234):
GLRA1, MT1M, MT1G, NXT2, PEX26, ATP6V1E1, RC3H2, BCL2L13, MSANTD1, TOP3B, ZDHHC19, ESS2, STEAP4, MT1F, UCP1, GTF2H4, FBXO42, DNAH2, BID, CYP2E1, MEA1, PSMC3, SLC25A1, UFD1, SPINK6,
FBXO27, RALA, RBX1, MFF, C1QTNF2, DNASE2, SLC25A17, MRPL40, PIP4P1, SPOCK2, MAPK1, LRRC42, ODAD3, SPINK13, GFRA3, ART5, RABL3, GALR2, RYR1, ENPP5, ETNPPL, SLC35B1, PTPMT1, TFG, PRDM7,
ECRG4, GPR27, COL25A1, FUCA1, DMBT1, PDK2, ABCF3, KCNK15, PON3, AVPI1, MT4, UBE2L3, TRAPPC3, LY6S-AS1, ZNF280B, SPACA6, SLC2A11, GPS1, DEFB126, PARL, SECTM1, TUBGCP2, WIPF3, KLK5, AP2M1,
HPCAL4, GPRIN2, SLC51A, MIF, PPP2R3A, CHMP2A, LTBP3, M1AP, MLF2, GARIN5A, SMARCB1, GATA5, SYTL3, NUDT14, RBP7, H3C3, NPB, UGT3A1, POLR2H, SULT1A2, RRP36, ARAF, POLR2C, ROGDI, TCEAL2,
YDJC, TAFA4, ZNF114, ZC3H14, PON1, TMEM138, TMEM128, JOSD1, NDUFS3, DMAP1, DDT, GRAMD2B, CAMTA1, ATP6V1A, MFSD6L, CLDN3, ZDHHC16, SPON1, UBE2M, RNF114, H4C4, CLSTN3, COMMD4, GSC, CCKBR,
HOXD3, GAPDH, TMEM125, HYI, ELOVL3, KBTBD2, LYG2, TYMP, P4HB, C4orf33, KLHL22, MUC1, GPX7, CYP11A1, SAP130, DRC12, ALPP, ACP2, EDRF1, DCUN1D1, ECEL1, ITFG2, BHMT2, DNPH1, ADI1,
TMEM25, PHC3, TIMMDC1, RARRES2, SKIL, RHOF, GCAT, EZR, CHMP1B, RTN4R, COA8, RNF4, IFT25, ATP5MJ, YIPF3, ACOT13, PITPNB, PARP2, GDAP2, CACUL1, MED8, MFAP5, RAB9BP1, RASD1, CD14,
CST6, GPX3, TMED4, TRIP11, DHX16, TRMT2A, H1-2, SPOP, SDF2L1, RFNG, CWH43, ACTRT3, UCA1, EMC4, SETD3, ZNF280A, CPLANE1, GNMT, MOB1A, HPN, SLC15A3, PRPF18, ATP5MG, RAC3, PRSS16,
RUFY1, SNAP29, DPY30, ECH1, MAGEF1, XYLT2, KCNJ4, SOWAHC, ASPSCR1, CD3G, MTCH2, MYNN, ADAM21, ANKRD54, TMEM221, ACTA1, GMNN, SVBP, MRPL43, RPL39L, THAP7, OGFOD3, NKX2-3, MRPL37, TTC1,
MKNK1, COA1, RIMKLB, EVA1C, CEP131, STOML3, DNAJC19, PDPN, KLK7

Low expression (345):
GUF1, EP300, ETFDH, C4orf46, PPID, ASB17, RC3H1, RAPGEF2, FOXK1, CLRN1-AS1, ZCCHC13, GLB1, REXO6P, ZBTB39, USP7, GNPDA2, CNGA3, EPHX3, FNIP2, SLX4, MB21D2, SNAPC4, REXO1, SCN7A, FBXO31,
DDX27, FAM30A, PRRC2B, LINC00294, DCAF12L1, NCOA6, TINAG, TAS2R10, TMEM252, P2RY10, PRR12, PDZD9, GPRIN3, DCAF8, GIT1, UBE2DNL, SPRYD3, CEP44, CDK12, C6orf58, STK11, CDC14C, DSG3, APAF1, AMBRA1,
NEMF, LINC02873, TTC19, CCL4, SEC16A, FETUB, EEF2K, TAF1C, LOC440173, DYRK2, TRAPPC9, COX7B2, ZNF700, PHF14, FAM184B, PSKH2, ZCWPW2, TNRC6A, BABAM2, NLRC3, ZNF587, NOL8, CPSF6, RBM12, SLC35E3,
PRDM15, ANKRD10, CCDC50, STMN2, ACMSD, LOC100130428, FTO, PREP, TOR1AIP2, HARBI1, MYH2, FGF8, BRWD1, ZBTB34, USP26, ANGEL2, LOC100128361, CYP21A2, IFT140, TEX29, INMT, CYCS, ZCCHC3, ZNF776, BASP1-AS1,
VPS36, CFAP61, CASC3, UNC13C, CDK17, LOC285095, CNOT2, MYBPH, ACOT12, TRIM31, TDO2, HTR1F, SNRNP48, UQCC1, ASH1L, LAMTOR2, OR5P2, LRP2BP, TTI1, BMP5, DNHD1, NT5DC3, DIP2B, ZNF441, MDM4,
PTCD2, USP3, LOC339166, SBNO2, ATXN2, ABL1, KHDC4, RPL32P3, NSMCE2, ENKD1, LPP, MOGAT3, LOC100505515, ANGPTL1, AP4E1, TRA2A, SLC35H1, PDILT, TP53INP2, BECN1, MYRFL, CEP83, CACNA1E, MTNR1B, FBXO46,
UTP25, CEP63, LINC00474, MALT1, ZNF440, LOC100505685, PTH, RAPGEF1, R3HDM4, MBD6, MTHFD2L, ATP2A2, CRISP3, ZNF136, KCNJ13, ARFGEF2, R3HDM2, ARID1B, ZNF587B, GRIA4, GPATCH2, RAPSN, USP42, ADCY2, NSRP1,
DTWD1, SLCO2B1, SPO11, ANKRD30B, CXCL9, CMTR2, RTEL1-TNFRSF6B, LEMD3, MAPKAPK5-AS1, GSPT1, RB1, RGS22, RNF2, ZNF101, NAA25, OS9, RNF216, ZNF44, CILK1, HGF, LYRM7, KDM4B, SMPX, TRIM41, LOC100506368,
NUFIP2, PIGN, CLEC5A, TRPC6, CRAMP1, RPL23, FEM1A, LOC100507311, PSMA3-AS1, ONECUT1, MARF1, LYZ, LOC338963, CBX3, CACNG3, EDEM3, PHRF1, NEFM, NME7, C7orf33, SERPINA7, CLK2, ARHGAP17, FLACC1, RNF111,
USP47, SET, ELK4, INTS15, TMEM132E, RSL24D1, ARHGAP33, CFDP1, PDGFC, C9orf78, ZNF85, SEC24B-AS1, FAM20B, TULP4, AACSP1, HNRNPA2B1, MTHFSD, CAND1, PRRC2C, PMP2, FCRL2, TCHP, GLT8D1, PAQR6, TBC1D5,
SLC14A2, ERVW-1, CRP, FUT7, MRPS25, MLLT1, LDAH, ABCD2, ABL2, SART3, GPBP1, CA6, ZBTB7A, CDH10, MAPK6, PIP5K1C, BARX2, MPV17, COLEC10, SIK2, TMEM239, SLC18A1, HAO2, MSANTD2, LRGUK,
IQCF3, RALGAPB, ZNF547, CTNNA3, IP6K3, SYP, FLJ32790, NFXL1, STK38L, CFAP58, RIOK1, GALK2, URM1, C1QTNF3, PFAS, INTS4P1, ZNF701, IL1RAP, SOCS7, LOC100506730, GPR37L1, UCN, DBIL5P, SUN1, C19orf73,
MFAP4, DMAC2L, RPH3A, PAN2, SH2D4B, UBE2R2, CDHR3, FBXW7, ARHGEF7, CFAP97, IL2RB, LOC339685, LRRC7, BICRA, ARID3A, C4BPA, ASCL1, CASR, WSB1, EEA1, CPB1, TTF1, ATPAF2, RGS5, PGAP3,
NOS2, AGPAT4-IT1, NLN, CBR4, ZNF200, RAPGEFL1, BACH1, PRORP, KLHL20, BZW2, LOC728730, HHATL, BRAT1, SLC8A2, SFTPA2, SLITRK2, PEX12, UBE2NL, OFCC1, IGF1

Gene set: CAOV3
